Transcription factor: SP1 (Sp1 transcription factor)
Species: Homo sapiens
Database: ChEA3, ReMap ChIP-seq library
Content: genes near the strongest ChIP-seq peaks of the factor, merged over experiments

Putative targets (1454):
CIRBP, MIDN, CIRBP-AS1, JUNB, MIR5684, ATP5F1D, FAM174C, MIR4530, ZFP36, PRDX2, PLEKHG2, RTN2, VASP, CBARP, PPM1N, PNPLA2, CRACR2B, MALAT1, RNASEH2A, IER2, STX10, CD151, SNORA52, PER1, LENEP,
PIDD1, ZBTB7B, RPLP2, FLAD1, VAMP2, ERCC1, CCDC85B, FIBP, MIR4258, CKS1B, SHC1, DDA1, ABHD8, PHF23, CTSW, GABARAP, TRIP10, GPR108, MIR6791, SNORD118, DVL2, EFEMP2, TBC1D17, TMEM107, MIR23A,
CCDC9, MIR27A, MIR24-2, H2AC7, H2BC7, H3C4, PNKP, AKT1S1, BBC3, DBP, POLR2L, TSPAN4, H4C5, MIR6883, FOSB, GPX4, CIC, ERF, FOSL1, ACTB, LTBP4, ELP5, PPP1R14B, MED29, CFL1,
C3, ZNRD2-DT, ZNRD2, PAF1, POLR2E, SSBP4, CTDNEP1, FAM89B, FKBP2, LTBP3, H4C4, SLC25A22, SCYL1, MRPL34, BORCS6, PLCB3, NEAT1, MIR324, KDM6B, MIR3190, PTOV1-AS2, PIM3, PANO1, MIR4750, LRRC25,
EHBP1L1, MUS81, EML2, H2BC8, H2AC8, RHOF, H3C2, SERTAD1, EML2-AS1, H2AC4, CA11, MIR6821, MIR3188, ANO8, LINC01089, GTPBP3, UPK2, EFNA2, BCL9L, DLG4, SETD1B, HEXIM1, JUND, PYGO2, LSM4,
MIR330, H4C2, TMEM88, RPL18, NANOS3, SPHK2, VEGFB, TLCD1, MIR4749, PPFIA3, C19orf73, ALDH16A1, PIH1D1, NEK8, MIR661, RN7SL836P, IER3, ARHGAP45, IER3-AS1, FLOT1, GSK3A, ACADVL, ABCA7, CYB5D1, H2BC3,
H3C6, ZNF865, ZNF784, PTOV1-AS1, MIR3189, SNORD4B, H3C3, SERTAD3, SNORD42A, DNAJC4, FIZ1, HRC, CXXC5-AS1, SNORD4A, RN7SL353P, PTOV1, MIR6088, ZNF524, SOCS3, TUBB, PLCD3, SLC17A7, USHBP1, BCL3, RN7SL688P,
CXXC5, ANKLE1, ACBD4, CLDN7, SNORD42B, KLF6, MIR4492, H4C1, HEXIM2, FLNA, MDC1, KLF16, ZNF580, C12orf57, MIR6775, RNU7-1, ZNF581, PRR36, SACK1E, RPL23A, MNT, PSENEN, EMD, RPS16, JMJD8,
MKNK2, RGL2, U2AF1L4, TRAF4, STUB1, IGFLR1, CCDC106, FLT3LG, LINC02288, SUPT5H, H3C1, PTPN6, BABAM1, RAB34, ARID3A, GPR137, TRPT1, NR2F6, TRPM4, LIN7B, NUDT22, CEND1, LIN37, MIR8085, TRNP1,
IRF2BPL, NOL3, CLCF1, RNU6-384P, WDR24, RHBDL1, TBL3, RNU6-1238P, ZFP36L1, RNF151, SNHG9, SNORA78, RPS2, RHOT2, TNFRSF1A, ATN1, ID1, CNN2, CYSRT1, DNAAF3, NOXO1, KISS1R, GFER, ST6GALNAC4, RN7SL391P,
PIP5KL1, RNF224, SLC34A3, PRX, HSPA1A, METRN, SMAD3, SNORA64, CLDN9, TAPBP, FBXL16, SYT5, HSPA1L, SHKBP1, HSPA1B, TBC1D10C, SNORA10, CLDN6, RNF208, SNORD30, SNORD28, SNORD27, H1-3, SNORD22, SNORD26,
SNHG1, SNORD25, SLC3A2, MIR1469, NR1D1, TNFRSF12A, UBC, HSF4, MATCAP1, H4C12, MIR5188, BEST2, MIR6834, PBXIP1, SYNGR3, H4C11, RPL13A, FTL, RN7SL513P, GDF15, THOC6, WDR46, GIPR, PRRT2, R3HDM4,
PTMA, HCFC1R1, H2AC14, PFDN6, ABHD17A, H2BC14, LINC01977, H1-2, TNNI3, MIR3193, EEF1G, PPP1R13L, TENT5B, POLR1G, H1-1, MAZ, BAZ2A, HES7, RNU6-2, SNORD32A, H3C10, PAGR1, TUBB4B, TMEM259, NDUFB10,
SNORD33, HOXB8, GLI1, HM13-AS1, TUT1, SNORD34, H2BC15, ID3, GREP1, WDR90, ANTKMT, SNORD35A, MGAT4B, IRF3, USP3, VGF, MIR4653, TRIM41, MIR4638, H2AC15, RPL10, MIR6737, BCL2L12, MIR21, IQCN,
PLP2, ZBTB22, MIR6873, EPHA2, WDR74, RNU2-2, DPM2, HOXB6, MIR6747, MIR4726, EHD1, HOXB3, IRF2BP1, TM7SF2, SOX12, CREB3L4, TLE3, ODAD1, AHNAK, LINC01816, SQSTM1, MIR612, HYAL2, ZNF628, TRADD,
H2AC13, H2BC6, INAFM1, EMP3, AP1S1, SLC39A1, H2BC13, RNF126, FSTL3, WBP1, FBXL8, NACC1, SEPTIN1, ENO2, LGALS1, RPL3L, ESYT1, CARNS1, ZC3H10, ISOC2, ZNHIT2, TUSC2, MAST1, RPS11, SH2D3A,
IL40, CD63, SPATA2L, INO80B-WBP1, INO80B, BHLHE40-AS1, MVP, CRTC2, ZNF771, ZFTRAF1, SWSAP1, HSPB1, PRMT1, RN7SL619P, LSM2, KIFC2, MIR642A, TRMT1, MOGS, TRIM7, MIR1244-1, MLLT6, RNA5SP463, LMTK3, PGPEP1,
AURKB, CNPY4, AP4M1, RPL41, MCM7, TFAP4, RTBDN, TAF6, SNHG32, NQO2, BHLHE40, LINC01011, PCBP1-AS1, SNORD35B, MIR192, RNU6-450P, ISYNA1, MIR194-2, CISD3, KCNC3, ST6GALNAC6, PKMYT1, JUP, SNORD59A, LRRC8E,
U2AF2, EXOC3L1, H4C6, PPP1CA, NR2F2-AS1, CBX4, PLEC, MRPL49, MTA2, PRKCG, INHBE, EFNA4, SNORD48, HSP90AB1, RDH5, RN7SKP239, CBX8, CTDSP1, HYAL3, NAA80, RN7SL385P, FAU, HCG20, SLC2A4, PROCA1,
HSPB6, RNA5SP440, C11orf68, PROSER3, HYAL1, PRR7-AS1, ATP5F1B, DCST2, DCST1, DRAP1, RASIP1, ADAMTSL4-AS1, LRRC23, RN7SL236P, ZNF48, NR1H2, EXOC3L4, PRICKLE3, ATF4, RN7SL600P, MRPL53, CDC42BPG, MYADM, PRR7, MIR4734,
SPACA4, BAD, MIR194-2HG, NOL12, MRPL24, MIR26B, TNNT1, MAGIX, RN7SL473P, MIR4647, HOXB5, E2F4, HOXA4, VPS9D1-AS1, HAGHL, CCDC78, HOXA-AS3, PLEKHH3, AGRN, CIMIP2A, HES1, EPOR, NR2F2, TPI1, RPS6KB2,
MIR150, GPT, H1-5, KCNK7, MCL1, SNORD52, MPV17L2, ITGA7, BLOC1S1, MBLAC1, IRF2BP2, OCEL1, ROM1, DCST1-AS1, BAX, DUSP1, DBN1, STK40, LINC01962, EML3, SPSB2, PRR19, EIF5A, FOXH1, SNORD37,
CHRNB1, KMT2B, POLD4, H3C11, NDOR1, H2AC16, TMEM203, ADAM15, PFN1, HNRNPL, NAB2, MARCHF9, RARA-AS1, SNORA70, MIR106B, ALOXE3, MDC1-AS1, MIR93, RASSF1-AS1, PPP1R16A, ZNF598, SLC35B2, MIR25, PLPPR2, MSL1,
MIR181C, NPW, TPRN, EEF2, RN7SL499P, ESRRA, SYNGR2, H4C13, GPS2, RNU6-927P, NAT14, ENO3, SLC33A2, IFRD2, TONSL, GADD45B, NEMP1, REXO1, CDK4, TTC31, MIR181D, ACTN4, STX5, CCDC142, ZNF846,
EFNA3, FTH1, HOXB9, PTMS, RNU6-9, IZUMO1, FGF11, MIR6787, MED16, PSME1, HNRNPF, DDIT4-AS1, CUTA, ATXN7L3, NRSN2, DDIT4, NAT16, EMC9, PRCC, YBX2, MAP3K6, SYNGAP1, STPG3, NRSN2-AS1, SPAG7,
MCRIP2, MLF2, MYL11, ZNF579, RARA, RAD23A, PAFAH1B3, ISG20L2, ETV2, CALR, MAMSTR, UCKL1, SLC16A3, STPG3-AS1, MIR6515, RNPEPL1, RPS6KB2-AS1, NELFB, METTL26, MIR5088, METTL25B, RAB3A, GRB7, ANKMY1, ABALON,
ISG15, DAXX, CATSPERZ, MEF2D, TBC1D10B, H2AX, MIR7703, PDXP, JTB, ACTG1, C19orf25, HES4, PTPRCAP, TRMT112, PRDX5, RPS19BP1, SIN3A, SLC7A5, MIR6782, AP2S1, TMEM143, KDELR1, LMNA, MIR6750, PAQR4,
TONSL-AS1, TUBA4B, COPS6, SYNGR4, RECQL4, CDT1, GRIN2D, LRRC14, FITM1, SNORD3J, TKT, MIR6864, KCNK4, MAFK, RN7SL219P, MIEN1, TMEM102, ING1, RNF31, CNTNAP1, B3GAT3, TAF6L, H4C7, CLIC1, MIR6865,
CBLC, SNORA80C, COX6B1, FBXL19-AS1, RTKN, FBXL19, CARS2, FCGRT, MSH5, WDR18, HMG20B, PSME2, MEX3A, MIR6893, MSH5-SAPCD1, SREBF1, NTMT1, ETFB, MIR200CHG, HSD17B1, TRIB3, GRIN3B, UCKL1-AS1, SCAF1, MIR6751,
HOXB-AS4, AGAP2, LINC01775, DAPK3, NEURL4, BICDL2, FSCN1, MZF1-AS1, UBE2M, SSC5D, LRRC45, TECR, C2CD2L, FBXL18, NFKBID, RASSF1, SEMA3B-AS1, HOXA5, BCL2L1, CENPX, H2BC5, HCST, PDE4A, MIR200C, SEMA3B,
B3GALT4, CDC37, MFSD12, MIR497HG, ZMYND10-AS1, MYPOP, SFXN3, PDZD7, DDAH2, RN7SL402P, GLB1L, STK16, BTBD2, TMC6, RAC3, BCL6B, MIR497, CDC42EP4, MIR195, CHMP2A, GET3, MIR141, CORO1B, IER5L, HOOK2,
GFY, MCOLN1, ZNF276, REEP6, PCSK4, APC2, SLC25A39, FARSA, CCR10, EDF1, MAFG, MILIP, RRAS, SNORD96A, DCXR, VAV1, BACC1, H3C7, PCYT2, PTH2, TMEM179B, CLDND2, MAP2K7, DUSP28, ZNF512B,
SSNA1, VPS9D1, LINC00677, ATP6V0C, LAG3, ANAPC2, NDUFS8, SIRT7, NRL, MAP3K11, HMBS, NAGLU, PNPLA6, PHF1, VPS28, FASTK, MIR22HG, WDR81, TNFAIP2, PCNX3, TMC8, MIR6794, VARS1, SNORA48, H3C12,
H2AC17, NPHS1, FBXO24, COASY, MIR4728, H2BC9, EIF4A1, TRIR, LRCH4, POLR2G, NPB, NAPSA, TMUB1, SNORD95, H2BC17, DCAF11, ARID1A, ELMO3, GANAB, MIR1229, SNORD10, NOSIP, MIR6749, SERPINE1, PRR12,
CAPN10-DT, CDK5, CAPN10, H1-4, FAAP20, TMEM205, MIR6748, SAP25, MIR6872, LMNTD2, HOXB4, PGS1, SNORA67, NRM, CD68, TMC4, RASSF7, MIR10A, SYVN1, FLYWCH2, SLC25A11, RAB3D, B3GNT9, FLYWCH1, GATD1,
ICAM5, SLC4A2, APRT, RPS15, MIR6807, PCOLCE-AS1, PIM2, ALYREF, NR2F1-AS1, USP5, TNFSF9, USP39, RNF167, CDCA3, ALDH3B1, TMEM223, KREMEN2, LINC01970, APLP1, LINC00324, ZNF526, TEDC1, LAMA5, RNASEK-C17orf49, MBOAT7,
TSEN34, TMEM150A, STX1A, PIEZO1, GDF11, PCOLCE, ICAM1, CSNK1D, AMDHD2, TSPAN31, TFAP2A-AS1, MIR33B, DEDD2, AGAP3, ANAPC11, STOML2, INTS5, CATSPERH, MIR6514, VPS51, ENTPD8, RNASEK, ANXA2R, MIR22, RNF181,
LSMEM2, ALOX12-AS1, SLC35A2, ZNF358, CSKMT, GADD45GIP1, MIR5787, SDF2L1, C11orf98, MIR6777, SNORA57, LTBR, LINC00963, LZTS2, SCAMP4, CRIP1, DCTPP1, FSCN2, ICAM4, MIR7113, MROH6, MPDU1, FARSA-AS1, ID2, BICDL3P,
MARS1, ADAT3, ID2-AS1, RN7SL265P, SMAD7, LRRC56, NAPRT, FRMD8, TOR4A, NFKBIE, HRAS, TYMP, FOXO3, MIR425, NDUFAF3, PPP1R18, SAMD1, MSRB1, MIR191, TIGD5, PRRG2, TMEM134, PPP1R9B, MIR196A1, SLC16A5,
MIR639, SYTL1, SLC38A2, TRAF2, RBM42, HOXA6, HM13, LMNB2, DNAJB1, PIGO, CIMAP1B, NR2F1, GRN, LBHD2, MVB12A, BISPR, BST2, MARK4, FCN3, GEMIN7, TRIM28, CCDC159, MIR301B, LBX2-AS1, TNRC18,
MIR4691, NKG7, FGF22, CDC25B, BSG, PSD, CENPB, RN7SL215P, PDLIM2, GNAI2, PCBP1, HOXA-AS2, ACAP1, MXI1, UQCC3, EEF1D, DALRD3, C19orf67, DAZAP1, MIR130B, SCO2, LBX2, LRRC24, ZMYND8, PCGF1,
TLX2, PDLIM7, RN7SL525P, ABHD11, WFIKKN1, INF2, ARHGDIA, ARHGEF19-AS1, ORAI3, AGPAT1, MIR328, DENND4B, HOXB7, ALDOA, RNF5, FBXL15, DPAGT1, ZNF3, MIR7114, HOXA3, IER5, SCARNA12, SETD1A, DQX1, OLMALINC,
ZNF296, MIR210, LINC02166, FCHO1, ANKZF1, ATG9A, STK11, LINC01730, UNC93B1, GASAL1, MINCR, LSM10, PPP1R37, HTRA2, MIR210HG, DYNLT4, SIX5, GEMIN7-AS1, AUP1, SHISA7, MLX, MIR3621, MZF1, LBHD1, ENTPD2,
GNG8, TYROBP, FUT1, MIR6800, BTBD19, CYP27B1, LRRC26, PTP4A2, PA2G4, MOSPD3, MIR4284, FGF21, IL11RA, MIR6833, MRPL4, TSKU, ECH1, SAPCD2, MIR4710, HMGA1, MIR1181, PLK3, MIR6721, TPGS1, CABP4,
TMEM210, QPCTL, PPP1R15A, SNRPD2, DNASE2, FOXA3, S100A5, GPR152, DLGAP1-AS2, ZBTB3, YIF1A, CSRNP1, MAMDC4, ANKRD13B, ZNF775, P4HB, SLC1A5, GIT1, IFI30, DMPK, RNU6-118P, SBNO2, GAPDH, HOXC4, AIP,
RAB13, DOT1L, KIF22, CCDC88B, LENG1, SIPA1, TLCD2, C8orf82, PHPT1, HOXC8, NHERF2, AP3D1, MIR6850, DM1-AS, ABCB6, SYMPK, MIR4690, MIR1199, RPL8, SYP-AS1, GGA1, BCKDK, ZFPL1, ITGB1-DT, C8orf58,
SLC25A45, ZMYND10, CDCA5, RNU7-26P, C2orf68, S100A6, RNA5SP383, ASIC3, HOXC-AS1, MIR4754, RPS5, SCNN1A, RN7SL262P, TJP3, AGER, TMEM151A, PCGF2, MIR6835, VAMP5, GALT, MISP3, HOXC-AS2, MIR647, ARID5A, SIGMAR1,
PPP1R35, S100A3, DPF1, EGFL8, TM4SF1-AS1, TM4SF1, MIR7155, EEF1AKMT3, NXF1, MIR4479, ZBTB45, SPEM2, UBTF, ADM5, NOXA1, LAMTOR4, SLC22A31, MIR4257, EID3, EXD3, LLGL2, GAMT, C9orf50, VPS52, ZNF34,
RN7SL121P, S100A4, TNPO2, RPS18, ZNF837, ZCCHC3, CEMP1, RAB11B, TMUB2, SLC39A4, HOXC9, SOX15, MYL6B, NRARP, LDB1, RAB11B-AS1, ZBTB32, MIR4999, BLVRB, HOXA7, CUEDC2, MIR3178, SPEF1, SNORD83B, DEPP1,
SAMD10, ASB16-AS1, ZSWIM4, CCDC57, SEPTIN9, RACK1, ATP5IF1, SLC16A13, PPRC1, GPR84, PLEKHA4, SNORD83A, PPP4C, E2F2, SGCA, ATOSB, SLC35G6, IZUMO4, ABTB2, ZNF696, FAM131A, LINC00184, SLC2A1-DT, H2AC21, BOLA1,
SYP, SESN2, MIR1914, USE1, SERPINB6, SLC2A1, DLGAP1-AS1, PBX2, EIF1, CNIH2, IRF9, MIR5695, SPTBN4, PRR14, LY6G6C, MOB3A, NUAK2, CAPNS1, WDR6, TAFAZZIN, SH3BP1, RHOC, METTL1, SENP3-EIF4A1, H2AC20,
MIR196A2, GPS1, PHB2, ZNF213-AS1, TSEN54, HOXD11, VKORC1, RN7SL395P, GBA1, H2BC21, SYCE2, EMG1, ADCK5, TUBG2, TLCD3B, CPSF1, CYTH2, RFNG, UAP1L1, LINC01629, BAHCC1, UBXN1, HOXC6, HOXD10, TUBA4A,
MMP25, PRPF6, RNU4-1, PERM1, PPT2-EGFL8, KAT8, SNORD43, RNU4-2, KIAA2013, TMEM145, ZNF213, PYCR1, FBXW9, CASKIN2, NECTIN2, FERMT3, NPDC1, PYCR3, SENP3, TCIRG1, DNASE1L1, HSD17B14, LASP1, HOXD12, SNORD41,
LTC4S, FBXL6, NOC2L, H3C8, PRSS57, PPT2, GLI4, DAND5, NSMF, KLHL17, FAM174B, MDS2, CATSPERQ, IFI35, BCAT2, SCD, ITPKC, CDC34, LINC01273, HOXA2, PTPRH, SNORD66, MIEF1, CCDC116, MAFF,
P3H4, POLRMT, RNU5E-4P, TGFBR3L, PRRT1, DNAJB2, SLC52A2, NHSL3, FKBP10, GIPC1, RNF223, PLEKHG6, C19orf53, H2BC10, ARMC7, MAF1, AJM1, CTF1, H4C9, ZCWPW1, GYS1, LINC01971, CD164L2, PHRF1, PTGIR,
TRIOBP, SH2D3C, MYC, COQ8B, H2BC12, KLF1, CARD19, JADE2, MYH9, FOS, TFAP2A, KRT18, TBX3, RUVBL2, MEPCE, RNF225, PPOX, PLA2G6, PTGES2, RAB1B, H2AC12, RPL3, PTGES2-DT, ZNF517, RPS21,
MIR4505, TLE5, HOXC-AS3, FBRS, H2AC6, RUNDC3A-AS1, ZNF653, RN7SL2, CIAO3, H2BC4, HOXC10, SLC11A1, ADAMTSL4, TIMM17B, SNX32, TMEM151B, CPT1C, RITA1, KAZALD1, GCDH, DDX54, ATG2A, MIR3143, CYB561D2, PQBP1,
PSMB3, TMEM141, RPS9, ECSIT, GCAT, KRT8, TTYH3, RPL27, MIR6752, HDAC5, DMWD, MIR4489, STAP2, SPEM1, MYO1C, DNAJC8, RNU5E-1, MIR6849, RN7SL380P, HCN2, ENTREP3, MIR1234, PPP2R5B, KLHDC7B, ADAMTSL5,
GLIS2, ZBTB4, NPRL2, MPND
